Organism: Homo sapiens
Source: Enrichr library Azimuth 2023
Set type: marker genes of a cell type
Resource: https://azimuth.hubmapconsortium.org/

Genes (9):
FEZF2, FER1L6-AS2, NWD2, LINC01507, GPC5, NREP-AS1, GRIK1, MAST4, ADAMTS12

Gene list: Motor Cortex-cluster-FEZF2+ NREP-AS1+ Layer 5 Glutamatergic Neuron
